# Ceroid lipofuscinosis neuronal 8

Organism: Homo sapiens
Source: Enrichr library Rare Diseases AutoRIF Gene Lists
Set type: genes associated with a disease
Resource: https://amp.pharm.mssm.edu/geneshot/

Genes (116):
CRB1, BNIP3, SETX, ARC, TUB, PSD, GABARAPL2, DNAJC6, VIT, CERS2, CLC, GRN, AFP, BID, PSEN1, MPEG1, GFAP, CASP1, PRPH, GALE, HP, MYC, CA1, FA2H, CYBA,
ERG28, C2, MITF, CERS6, CASP9, HPRT1, TNF, CA2, KCTD7, PTPRN, BAD, CD68, AGA, CAST, CASP6, POMC, CLNK, MFSD8, RHOA, SEMA3A, PRKN, EPM2A, NR4A1, RAPGEF1, RPE65,
CASP8, SMPD1, DNAJC5, PPT2, CALB2, MECP2, CBS, LAMP1, BAX, ZFYVE26, HES5, POLE, SPIB, CCN1, SCT, VAPA, SV2A, PTPN6, CASP3, ATP13A2, CLN6, TPP1, CLN5, TRAM1, MBP,
NUCLEOLIN, STX8, DUSP2, CLN3, RD3, APP, ERG, CA4, PRPF6, FOS, OSTM1, F2, PPT1, RILP, DAP, TFEB, STAR, CCK, MTOR, DNMT1, SMN2, SPG11, DNAJC13, CHAT, CLN8,
GGA3, HRAS, BTG2, NR2E3, BNIP3L, SPN, CNTF, SMN1, RPE, PDE6B, AKT1, SPG7, NRL, PSAP, MARS1, GBA1
